Curated Gene Ontology annotations of one organism
Evidence codes: IDA direct assay; ISS sequence or structural similarity

peptide catabolic process (biological process, GO:0043171)
- dpp11 (Asp/Glu-specific dipeptidyl-peptidase): involved in, IDA PMID:21896480
- dpp5 (Dipeptidyl-peptidase 5): involved in, IDA PMID:25494328
- dpp7 (Dipeptidyl-peptidase 7): involved in, IDA PMID:25494328

dipeptidyl-peptidase activity (molecular function, GO:0008239)
- dpp11: enables, IDA PMID:21896480
- dpp5: enables, IDA PMID:25494328
- dpp7: enables, IDA PMID:25494328

peptide binding (molecular function, GO:0042277)
- dpp5: enables, IDA PMID:25494328

cell surface (cellular component, GO:0009986)
- dpp11: located in, IDA PMID:21896480

extracellular region (cellular component, GO:0005576)
- dpp11: located in, IDA PMID:21896480

periplasmic space (cellular component, GO:0042597)
- dpp5: located in, ISS

Organism: Porphyromonas endodontalis ATCC 35406
